ANXA8L1 (Homo sapiens): relations recorded in curated interaction databases

ANXA8L1 interacts with ACD (BioGRID) [PMID 21044950]; CDK15 (IntAct/BioGRID) [PMID 28514442]; CFTR (IntAct) [PMID 29924966]; HSP90B1 (IntAct/BioGRID) [PMID 30021884]; LMNA (BioGRID) [PMID 32344865]; RDH12 (BioGRID) [PMID 21988832]; TERF1 (BioGRID) [PMID 21044950]; TERF2IP (BioGRID) [PMID 21044950]; TINF2 (BioGRID) [PMID 21044950]; TRIM25 (BioGRID) [PMID 29117863]; UCHL5 (BioGRID) [PMID 21800051].